Organism: Homo sapiens
Source: KEA3, Cheng.PPI library
Content: binding partners compiled by Cheng and colleagues

Interacting proteins (6):
- GAB1 (GRB2 associated binding protein 1)
- CALML3 (calmodulin like 3)
- CCND3 (cyclin D3)
- CRK (CRK proto-oncogene, adaptor protein)
- GAB2 (GRB2 associated binding protein 2)
- MAPKAPK5 (MAPK activated protein kinase 5)

Kinase: MAPK4 (mitogen-activated protein kinase 4)
